amcinonide
Homo sapiens, DSigDB

Evidence: PubChem bioassay activity

Targets (11):
- ADAM17 (ADAM metallopeptidase domain 17)
- AR (androgen receptor): Potency 0.0106 uM
- CFTR (CF transmembrane conductance regulator)
- GMNN (geminin DNA replication inhibitor): Potency 0.2593 uM
- HIF1A (hypoxia inducible factor 1 subunit alpha): Potency 0.0013 uM
- IDH1 (isocitrate dehydrogenase (NADP(+)) 1): Potency 7.0795 uM; Potency 14.1254 uM
- MAP4K2 (mitogen-activated protein kinase kinase kinase kinase 2)
- NPSR1 (neuropeptide S receptor 1): Potency 3.9811 uM
- NR3C1 (nuclear receptor subfamily 3 group C member 1): Ratio Potency (uM) 0.0119856 uM
- STAT1 (signal transducer and activator of transcription 1)
- TDP1 (tyrosyl-DNA phosphodiesterase 1): Potency 2.3109 uM; Potency 4.6109 uM
